# MP_ABNORMAL_NORADRENALINE_LEVEL

Organism: Mus musculus
Source: MSigDB 2026.2.Mm, Mammalian Phenotype Ontology

aberrant amount of the hormone secreted by the adrenal medulla and acts as a neurotransmitter in the sympathetic peripheral nervous system and in some tracts of the CNS; noradrenaline is the demethylated biosynthetic precursor of epinephrine

Members (60):
- Acvrl1 (activin A receptor, type II-like 1)
- Adipoq (adiponectin, C1Q and collagen domain containing)
- Agrp (agouti related neuropeptide)
- Agtr2 (angiotensin II receptor, type 2)
- Aldh7a1 (aldehyde dehydrogenase family 7, member A1)
- Alkal2 (ALK and LTK ligand 2)
- Arhgef10 (Rho guanine nucleotide exchange factor 10)
- Atp7a (ATPase, copper transporting, alpha polypeptide)
- Bmal1 (basic helix-loop-helix ARNT like 1)
- Braf (B-Raf proto-oncogene, serine/threonine kinase)
- C2cd5 (C2 calcium-dependent domain containing 5)
- Cacna1a (calcium channel, voltage-dependent, P/Q type, alpha 1A subunit)
- Celf6 (CUGBP, Elav-like family member 6)
- Chga (chromogranin A)
- Crh (corticotropin releasing hormone)
- Cyp11a1 (cytochrome P450, family 11, subfamily a, polypeptide 1)
- Dbh (dopamine beta hydroxylase)
- Ddc (dopa decarboxylase)
- Egln3 (egl-9 family hypoxia-inducible factor 3)
- Epas1 (endothelial PAS domain protein 1)
- Erbb3 (erb-b2 receptor tyrosine kinase 3)
- Ffar3 (free fatty acid receptor 3)
- Gch1 (GTP cyclohydrolase 1)
- Gnas (GNAS complex locus)
- Hint2 (histidine triad nucleotide binding protein 2)
- Htr1a (5-hydroxytryptamine (serotonin) receptor 1A)
- Kcnj6 (potassium inwardly-rectifying channel, subfamily J, member 6)
- Kl (klotho)
- Lrtm2 (leucine-rich repeats and transmembrane domains 2)
- Ly6e (lymphocyte antigen 6 family member E)
- Maoa (monoamine oxidase A)
- Mecp2 (methyl CpG binding protein 2)
- Mrap2 (melanocortin 2 receptor accessory protein 2)
- Npas2 (neuronal PAS domain protein 2)
- Nr3c1 (nuclear receptor subfamily 3, group C, member 1)
- Nr4a2 (nuclear receptor subfamily 4, group A, member 2)
- Ntf3 (neurotrophin 3)
- Pah (phenylalanine hydroxylase)
- Pdc (phosducin)
- Phox2b (paired-like homeobox 2b)
- Pnmt (phenylethanolamine-N-methyltransferase)
- Prkn (parkin RBR E3 ubiquitin protein ligase)
- Pts (6-pyruvoyl-tetrahydropterin synthase)
- Rnf180 (ring finger protein 180)
- Rora (RAR-related orphan receptor alpha)
- Rtl4 (retrotransposon Gag like 4)
- Sgce (sarcoglycan, epsilon)
- Slc18a2 (solute carrier family 18 (vesicular monoamine), member 2)
- Slc6a2 (solute carrier family 6 (neurotransmitter transporter, noradrenalin), member 2)
- Slitrk1 (SLIT and NTRK-like family, member 1)
- Spr (sepiapterin reductase)
- Stat6 (signal transducer and activator of transcription 6)
- Taar1 (trace amine-associated receptor 1)
- Tacr1 (tachykinin receptor 1)
- Tafa1 (TAFA chemokine like family member 1)
- Th (tyrosine hydroxylase)
- Ubr3 (ubiquitin protein ligase E3 component n-recognin 3)
- Vav2 (vav guanine nucleotide exchange factor 2)
- Vav3 (vav guanine nucleotide exchange factor 3)
- Vgf (VGF nerve growth factor inducible)

Exact source: MP:0003964
